microRNA set: TMEM233
Species: Homo sapiens
Database: miEAA, miRTarBase mature

microRNAs (27):
hsa-miR-1206, hsa-miR-129-5p, hsa-miR-1976, hsa-miR-2115-3p, hsa-miR-296-3p, hsa-miR-3183, hsa-miR-374c-3p, hsa-miR-4258, hsa-miR-449c-3p, hsa-miR-4713-5p, hsa-miR-4722-3p, hsa-miR-4723-3p, hsa-miR-4776-3p, hsa-miR-5009-5p, hsa-miR-5571-5p, hsa-miR-5696, hsa-miR-578, hsa-miR-579-3p, hsa-miR-629-3p, hsa-miR-664b-3p, hsa-miR-6727-3p, hsa-miR-6747-3p, hsa-miR-6769b-3p, hsa-miR-6853-3p, hsa-miR-6867-3p,
hsa-miR-6885-3p, hsa-miR-8058
